Organism: Homo sapiens
Source: DisGeNET, all sources
Class: Disease or Syndrome

Score below 0.1, mostly text-mined (23):
- TNF (tumor necrosis factor)
- IL6 (interleukin 6)
- CXCL8 (C-X-C motif chemokine ligand 8)
- IL10 (interleukin 10)
- CSF2 (colony stimulating factor 2)
- FCGR1A (Fc gamma receptor Ia)
- IFNG (interferon gamma)
- IL17A (interleukin 17A)
- TLR2 (toll like receptor 2)
- ICAM1 (intercellular adhesion molecule 1)
- IL1B (interleukin 1 beta)
- IL2RA (interleukin 2 receptor subunit alpha)
- IL4 (interleukin 4)
- IL15 (interleukin 15)
- ISG20 (interferon stimulated exonuclease gene 20)
- MIF (macrophage migration inhibitory factor)
- PTX3 (pentraxin 3)
- SDHD (succinate dehydrogenase complex subunit D)
- SELE (selectin E)
- TLR1 (toll like receptor 1)
- TSC1 (TSC complex subunit 1)
- TSC2 (TSC complex subunit 2)
- FOXP3 (forkhead box P3)

Disease: Type 2 lepra reaction
UMLS: C0343466
